Organism: Dictyostelium discoideum
Source: Gene Ontology annotations
Aspect: cellular component
Evidence codes: IBA biological aspect of ancestor; IDA direct assay; IEA electronic annotation; ISS sequence or structural similarity; TAS traceable author statement

Genes annotated directly (23):
- accA (acetyl-CoA carboxylase): located in, ISS
- ireA (IRE family protein kinase): located in, ISS
- fcsB (fatty acyl-CoA synthetase): is active in, IDA PMID:22647904
- dgat1 (diacylglycerol O-acyltransferase 1): is active in, IBA | located in, IDA PMID:24562909; ISS; IEA
- alg8 (dolichyl-phosphate-glucose alpha-1,3-glucosyltransferase): is active in, ISS; IBA | located in, ISS; IEA
- DDB_G0287697 (hypothetical protein): is active in, IBA | located in, IDA PMID:28751309; IEA
- vps13A (vacuolar protein sorting-associated protein 13 family protein): located in, ISS
- abpD (actin binding protein D): located in, IDA PMID:9700162; IEA
- DDB_G0275853 (transmembrane protein): is active in, ISS | located in, ISS; IEA
- DDB_G0279437 (DOMON domain-containing protein): is active in, IBA | located in, IDA PMID:35550931; IEA
- DDB_G0270284 (DOMON domain-containing protein): is active in, IBA | located in, IDA PMID:35550931; IEA
- DDB_G0283271 (DOMON related domain-containing protein): is active in, IBA | located in, IDA PMID:35550931; IEA
- DDB_G0267448 (erg4/erg24 family protein): is active in, IBA | located in, IDA PMID:31840788
- vamp7B (longin domain-containing protein): located in, ISS; IEA; ISS PMID:16495485
- vmp1 (TMEM49 family protein): located in, IDA PMID:18550798
- cnxA (hypothetical protein): is active in, IBA | located in, TAS PMID:11726513; IEA
- DDB_G0281489 (hypothetical protein): is active in, IBA | located in, IEA; ISS
- ufd1 (ubiquitin fusion degradation protein UFD1 family protein): colocalizes with, ISS
- grlA (G-protein-coupled receptor family 3 protein 1): located in, IDA PMID:17950724
- vamp7A (longin domain-containing protein): located in, ISS; IEA; ISS PMID:16495485
- gol (hypothetical protein): located in, TAS PMID:11229601
- erg24 (Delta-sterol reductase): is active in, IBA | located in, IDA PMID:31840788
- DDB_G0283855 (hypothetical protein): located in, IDA PMID:25380752

Genes annotated directly: located in, IEA (85):
alg10, cyb5B, cyb5r1, DDB_G0269908, DDB_G0271814, DDB_G0273193, DDB_G0273739, DDB_G0275381, DDB_G0276225, DDB_G0276243, DDB_G0277093, DDB_G0277419, DDB_G0278663, DDB_G0279823, DDB_G0280525, DDB_G0280993, DDB_G0281021, DDB_G0281099, DDB_G0282011, DDB_G0282057, DDB_G0283759, DDB_G0285921, DDB_G0286131, DDB_G0286511, DDB_G0286811,
DDB_G0287847, DDB_G0288641, DDB_G0288847, DDB_G0289011, DDB_G0289065, DDB_G0289891, DDB_G0289961, DDB_G0290221, DDB_G0290393, DDB_G0290801, DDB_G0291468, DDB_G0292570, DDB_G0292836, DDB_G0293378, DDB_G0293704, DDB_G0295773, dpm2-1, dpm2-2, ebp, erg2, ergic3, gnt10, gnt9, grlJ, iplA,
kdelr, ost1, ost2, ost3, ost4, pemtA, pemtB, pigC, pigM, pigS, pigX, psenA, psenB, pssA, redB, rtnlc, scfd1, sec20, sec23, sec24, sec31, sec61a, sec61b, sec61g, sglA,
sglB, sptA, sptB, sqle, ssr1, ssr2, ssr3, swp1, ugt1, wbp1

Genes annotated directly: is active in, IBA | located in, IEA (36):
hmgA, tmem208, DDB_G0285689, pigO, DDB_G0287617, alg9, DDB_G0280145, DDB_G0282197, dpm3, DDB_G0292032, fdfT, DDB_G0270946, DDB_G0284777, pigF, DDB_G0270268, pigB, DDB_G0278709, sppA, dolpp1, DDB_G0287543, DDB_G0288929, pigN, DDB_G0275849, DDB_G0286167, DDB_G0271830,
DDB_G0280891, DDB_G0278773, DDB_G0276523, DDB_G0288849, smp3, alg12, DDB_G0269942, vti1A, DDB_G0271012, DDB_G0287645, DDB_G0269788

Genes annotated directly: is active in, IBA (62):
- DDB_G0289061 (short-chain dehydrogenase/reductase family protein)
- DDB_G0277313 (DUF747 family protein)
- DDB_G0281775 (hypothetical protein)
- DDB_G0285681 (hypothetical protein)
- DDB_G0283055 (RabGAP/TBC domain-containing protein)
- DDB_G0268452 (v-SNARE family protein)
- DDB_G0289985 (hypothetical protein)
- ksrA-1 (3-dehydrosphinganine reductase)
- DDB_G0272678 (hypothetical protein)
- DDB_G0275765 (hypothetical protein)
- DDB_G0270698 (hypothetical protein)
- DDB_G0275061 (hypothetical protein)
- DDB_G0285705 (RING zinc finger-containing protein)
- dcd3A (N-acylsphingosine amidohydrolase)
- DDB_G0289057 (hypothetical protein)
- DDB_G0269782 (hypothetical protein)
- DDB_G0272406 (hypothetical protein)
- DDB_G0278683 (hypothetical protein)
- DDB_G0279611 (sterol desaturase family protein)
- DDB_G0275543 (hypothetical protein)
- DDB_G0271358 (hypothetical protein)
- selk (selenoprotein K)
- crtA (hypothetical protein)
- DDB_G0271968 (hypothetical protein)
- DDB_G0292186 (NDT80/PhoG-like protein)
- DDB_G0288325 (UPF0197 transmembrane protein)
- ksrA-2 (3-dehydrosphinganine reductase)
- rcdK (NDT80/PhoG-like protein)
- DDB_G0271066 (hypothetical protein)
- DDB_G0270312 (GNS1/SUR4 family protein)
- DDB_G0295729
- DDB_G0285365 (hypothetical protein)
- DDB_G0267942 (GRAM domain-containing protein)
- DDB_G0269432 (hypothetical protein)
- DDB_G0284969 (Sel1-like repeat-containing protein)
- DDB_G0270160 (hypothetical protein)
- DDB_G0269602 (hypothetical protein)
- DDB_G0276251 (transmembrane protein)
- DDB_G0277573 (hypothetical protein)
- DDB_G0278979 (hypothetical protein)
- DDB_G0280235 (DUF1682 family protein)
- DDB_G0272144 (hypothetical protein)
- DDB_G0275951 (hypothetical protein)
- vti1B (hypothetical protein)
- DDB_G0277569 (GNS1/SUR4 family protein)
- DDB_G0288293 (transmembrane protein)
- DDB_G0286165 (hypothetical protein)
- DDB_G0269430 (hypothetical protein)
- DDB_G0291374 (transmembrane protein)
- DDB_G0293934 (NDT80/PhoG-like protein)
- cdsA (CDP-diacylglycerol synthase)
- DDB_G0279479 (hypothetical protein)
- DDB_G0282483 (hypothetical protein)
- DDB_G0275287 (hypothetical protein)
- DDB_G0278059 (hypothetical protein)
- hmgB (hmg CoA reductase B)
- ctaA (hypothetical protein)
- DDB_G0288801 (cytochrome b5 domain-containing protein)
- DDB_G0285587 (hypothetical protein)
- DDB_G0283667 (hypothetical protein)
- dcd3B (N-acylsphingosine amidohydrolase)
- DDB_G0278113 (hypothetical protein)

Genes annotated directly: located in, ISS; IEA (28):
alg1, alg2, alg3, alg7, DDB_G0269994, DDB_G0277149, DDB_G0286833, DDB_G0287509, gpsn2, icmA-1, icmA-2, mmgt, pigL, pigW, psenen, sac1, sarA, sarB, sec11, sec13, spc1, spc2, spc3, srpRB, stt3,
tmem111, tmem93, yipf5

Genes annotated directly: is active in, IBA | located in, ISS (7):
DDB_G0272012 DDB_G0273105 DDB_G0273837 dgtB sre1 eloA DDB_G0274669

Genes annotated directly: is active in, IBA | located in, ISS; IEA (9):
dgat2 derl1 derl2 srpR zmpste24 dgtA rft1 alg11 alg6

Further genes annotated to more specific terms (14):
pigK, pigA, DDB_G0279173, DDB_G0268048, DDB_G0281369, DDB_G0282215, DDB_G0281323, DDB_G0282241, DDB_G0287287, DDB_G0282229, pigH, pigT, npl4, comA

GO term: endoplasmic reticulum membrane
The lipid bilayer surrounding the endoplasmic reticulum.
Identifier: GO:0005789
Synonyms: ER membrane
Parent terms: is a organelle membrane; part of nuclear outer membrane-endoplasmic reticulum membrane network; part of endoplasmic reticulum subcompartment
Child terms with annotated genes: glycosylphosphatidylinositol-N-acetylglucosaminyltransferase (GPI-GnT) complex (3); ER ubiquitin ligase complex (1); signal peptidase complex (4); oligosaccharyltransferase complex (9); rough endoplasmic reticulum membrane (7); VCP-NPL4-UFD1 AAA ATPase complex (4); extrinsic component of endoplasmic reticulum membrane (1); GPI-anchor transamidase complex (6); UDP-N-acetylglucosamine transferase complex (1); EMC complex (8); lumenal side of endoplasmic reticulum membrane (1); cytoplasmic side of endoplasmic reticulum membrane (2); endoplasmic reticulum tubular network membrane (1); perinuclear endoplasmic reticulum membrane (1)
